# carbon-carbon lyase activity

Organism: Xenopus tropicalis
Source: Gene Ontology annotations
Aspect: molecular function
Evidence codes: IEA electronic annotation

Catalysis of the cleavage of C-C bonds by other means than by hydrolysis or oxidation, or conversely adding a group to a double bond.

Genes annotated directly: enables, IEA (10):
- csad (cysteine sulfinic acid decarboxylase)
- ddc (dopa decarboxylase)
- gad1 (glutamate decarboxylase 1)
- gad1.2 (glutamate decarboxylase 1 (brain, 67kDa), gene 2)
- gad2 (glutamate decarboxylase 2)
- gadl1 (glutamate decarboxylase like 1)
- hacl1 (2-hydroxyacyl-CoA lyase 1)
- hdc (histidine decarboxylase)
- pdxdc1 (pyridoxal-dependent decarboxylase domain containing 1)
- sgpl1 (sphingosine-1-phosphate lyase 1)

Further genes annotated to more specific terms (42):
- acmsd (aminocarboxymuconate semialdehyde decarboxylase)
- acod1 (aconitate decarboxylase 1)
- acod1la (aconitate decarboxylase 1 like gene a [provisional])
- acod1lb (aconitate decarboxylase 1 like gene b)
- aldoa (aldolase, fructose-bisphosphate A)
- aldob (aldolase, fructose-bisphosphate B)
- aldoc (aldolase, fructose-bisphosphate C)
- amd1 (adenosylmethionine decarboxylase 1)
- azin1 (antizyme inhibitor 1)
- azin2 (antizyme inhibitor 2)
- clybl (citrate lyase beta like)
- coq4 (coenzyme Q4)
- cry-dash (cryptochrome DASH)
- dcph1 (damage control phosphatase 1)
- ddt (D-dopachrome tautomerase)
- dera (deoxyribose-phosphate aldolase (putative))
- echdc1 (ethylmalonyl-CoA decarboxylase 1)
- fahd1 (fumarylacetoacetate hydrolase domain containing 1)
- ggcx (gamma-glutamyl carboxylase)
- hmgcl (3-hydroxy-3-methylglutaryl-CoA lyase)
- hmgcll1 (3-hydroxy-3-methylglutaryl-CoA lyase like 1)
- hoga1 (4-hydroxy-2-oxoglutarate aldolase 1)
- LOC100144974
- LOC100498433 (ornithine decarboxylase-like)
- LOC100498594 (ornithine decarboxylase)
- mlycd (malonyl-CoA decarboxylase)
- mocs1 (molybdenum cofactor synthesis 1)
- mvd (mevalonate diphosphate decarboxylase)
- npl (N-acetylneuraminate pyruvate lyase (dihydrodipicolinate synthase))
- odc1 (ornithine decarboxylase 1)
- paics.2 (phosphoribosylaminoimidazole carboxylase, phosphoribosylaminoimidazole succinocarboxamide synthetase, gene 2)
- pck1 (phosphoenolpyruvate carboxykinase 1)
- pck2 (phosphoenolpyruvate carboxykinase 2 (mitochondrial))
- pisd (phosphatidylserine decarboxylase)
- pisdl (phosphatidylserine decarboxylase like)
- ppcdc (phosphopantothenoylcysteine decarboxylase)
- tyw1 (tRNA-yW synthesizing protein 1 homolog)
- umps (uridine monophosphate synthetase)
- urad (ureidoimidazoline (2-oxo-4-hydroxy-4-carboxy-5-) decarboxylase)
- urod (uroporphyrinogen decarboxylase)
- uxs1 (UDP-glucuronate decarboxylase 1)
- XB5887600 (provisional ortholog of cryptochrome circadian regulator 1)

Identifier: GO:0016830
Parent terms: is a lyase activity
Child terms with annotated genes: DNA photolyase activity (3); carboxy-lyase activity (34); aldehyde-lyase activity (7); oxo-acid-lyase activity (6); GTP 3',8'-cyclase activity (1)
